GO term: fatty acid elongase activity
Species: Homo sapiens
Database: Gene Ontology annotations
Description: Catalysis of the reaction: a very-long-chain acyl-CoA + H+ + malonyl-CoA = a very-long-chain 3-oxoacyl-CoA + CO2 + CoA. This reaction is the first (condensation) step of the four-step fatty acid elongation cycle in the endoplasmic reticulum that extends fatty acids of C-16 or longer with an additional 2-C unit.
Identifier: GO:0009922
Synonyms: elongation of very long chain fatty acids activity; ELOVL; very-long-chain 3-ketoacyl-CoA synthase; very-long-chain 3-oxoacyl-CoA synthase; very-long-chain beta-ketoacyl-CoA synthase
Parent terms: is a acyltransferase activity, transferring groups other than amino-acyl groups
Aspect: molecular function
Evidence codes: EXP inferred from experiment; IBA biological aspect of ancestor; IDA direct assay; IEA electronic annotation; IGI genetic interaction; IMP mutant phenotype; ISS sequence or structural similarity; TAS traceable author statement

Genes annotated directly (7):
- ELOVL1 (ELOVL fatty acid elongase 1): enables, EXP PMID:10970790; EXP PMID:19575253; IDA PMID:20166112; EXP PMID:20937905; 4 more
- ELOVL2 (ELOVL fatty acid elongase 2): enables, EXP PMID:10970790; EXP PMID:11734209; IDA PMID:12371743; EXP PMID:19575253; 4 more
- ELOVL3 (ELOVL fatty acid elongase 3): enables, EXP PMID:10970790; EXP PMID:19575253; EXP PMID:20937905; TAS; 2 more
- ELOVL4 (ELOVL fatty acid elongase 4): enables, EXP PMID:20937905; IEA; ISS; IBA
- ELOVL5 (ELOVL fatty acid elongase 5): enables, EXP PMID:10970790; EXP PMID:19575253; IDA PMID:20427700; EXP PMID:20937905; 3 more
- ELOVL6 (ELOVL fatty acid elongase 6): enables, EXP PMID:19575253; EXP PMID:20937905; IMP PMID:25003994; IGI with UniProtKB:Q9VV87 PMID:26214738; 3 more
- ELOVL7 (ELOVL fatty acid elongase 7): enables, EXP PMID:19826053; EXP PMID:20937905; EXP PMID:21959040; EXP PMID:34117479; 3 more
